# thiamine transmembrane transport (GO:0071934)

Organism: Mus musculus
Source: miEAA, GO Annotations indirect mature

microRNAs (1):
- mmu-miR-26a-5p
